Organism: Mus musculus
Source: Alliance of Genome Resources curated wild-type expression
Aspect: anatomical structure

Genes expressed here (1):
- Atp1b1 (ATPase, Na+/K+ transporting, beta 1 polypeptide): (TS23, RNA in situ) PMID:21267068

Structure: diencephalic part of interventricular foramen
Identifier: EMAPA:16901
Parent terms: part of 3rd ventricle; part of interventricular foramen
